# positive regulation of egg-laying behavior

Organism: Caenorhabditis elegans
Source: Gene Ontology annotations
Aspect: biological process
Evidence codes: IDA direct assay; IEA electronic annotation; IGI genetic interaction; IMP mutant phenotype

Any process that activates or increases the frequency, rate or extent of oviposition.

Genes annotated directly (29):
- cup-4 (Acetylcholine receptor-like protein cup-4): involved in, IMP PMID:19783783
- dbt-1 (Lipoamide acyltransferase component of branched-chain alpha-keto acid dehydrogenase complex, mitochondrial): involved in, IMP PMID:26683372
- ebax-1 (SWIM-type domain-containing protein): involved in, IMP PMID:24012004
- egl-3 (Neuroendocrine convertase 2): involved in, IMP PMID:11717360; IMP (happens during response to serotonin; happens during response to xenobiotic stimulus; has input imipramine) PMID:11717360
- egl-4 (cGMP-dependent protein kinase;cGMP-dependent protein kinase egl-4): involved in, IMP PMID:26434723
- eipr-1 (EARP-interacting protein 1): involved in, IGI with UniProtKB:I7FN62, rund-1 PMID:27191843; IMP PMID:27191843
- eral-1 (GTPase Era, mitochondrial): involved in, IMP PMID:28449065
- gex-2 (Cytoplasmic FMR1-interacting protein homolog): involved in, IGI with toca-1, toca-2 PMID:19798448; IMP PMID:19798448
- gex-3 (Membrane-associated protein gex-3): involved in, IGI with toca-1, toca-2 PMID:19798448; IMP PMID:19798448
- grk-2 (G protein-coupled receptor kinase 2): involved in, IMP PMID:28213524
- kcnl-2 (Calmodulin-binding domain-containing protein): involved in, IMP PMID:24040423
- lury-1 (LURY-1-2): involved in, IMP PMID:28847365
- mag-1 (Protein mago nashi homolog): involved in, IMP PMID:10656761
- nlp-7 (Neuropeptide-like protein 7): involved in, IMP PMID:19783783
- nmad-1 (DNA N6-methyl adenine demethylase): involved in, IMP PMID:31283754
- npr-22 (Neuropeptide receptor 22): involved in, IDA PMID:28847365
- nsun-1 (26S rRNA (cytosine-C(5))-methyltransferase nsun-1): involved in, IMP PMID:33289480
- nsy-1 (Mitogen-activated protein kinase kinase kinase nsy-1;mitogen-activated protein kinase kinase kinase): involved in, IMP PMID:12142542
- pde-2 (putative 3',5'-cyclic phosphodiesterase pde-2): involved in, IMP PMID:26434723
- rund-1 (RUN domain-containing protein): involved in, IGI with eipr-1 PMID:27191843
- sek-1 (Dual specificity mitogen-activated protein kinase kinase sek-1): involved in, IMP PMID:12142542
- sem-2 (Transcription factor sem-2): involved in, IMP PMID:21307099
- ser-5 (G-protein coupled receptors family 1 profile domain-containing protein): involved in, IMP PMID:19001289
- toca-1 (Transducer of Cdc42-dependent actin assembly protein 1 homolog): involved in, IGI with gex-2, toca-2 PMID:19798448; IGI with gex-3, toca-2 PMID:19798448; IGI with wsp-1, toca-2 PMID:19798448; IGI with toca-2 PMID:19798448; 2 more
- toca-2 (Transducer of Cdc42-dependent actin assembly protein 2 homolog): involved in, IGI with gex-2, toca-1, gex-3, toca-1 PMID:19798448; IMP PMID:19798448; IEA
- tsp-12 (Tetraspanin-12): involved in, IGI with tsp-14 PMID:28068334
- tsp-14 (Tetraspanin-14): involved in, IGI with tsp-12 PMID:28068334
- wsp-1 (CRIB domain-containing protein): involved in, IGI with toca-1, toca-2 PMID:19798448; IMP PMID:19798448
- wve-1 (WH2 domain-containing protein;Wiskott-Aldrich syndrome protein family member): involved in, IGI with toca-1, toca-2 PMID:19798448; IMP PMID:19798448

Identifier: GO:1901046
Synonyms: positive regulation of oviposition; up regulation of oviposition; up-regulation of oviposition; upregulation of oviposition
Parent terms: is a regulation of egg-laying behavior; is a positive regulation of behavior; is a positive regulation of reproductive process
Regulates: positively regulates egg-laying behavior
